Phenotype: liver
Organism: Danio rerio
Source: ZFIN single-gene phenotypes, by affected structure or process (part 2 of 3)
Aspect: zebrafish anatomy
Solid compound organ with three lobes that has many functions including bile production, blood detoxification, the production of critical plasma proteins and clotting factors, complement proteins  and the storage of many substances, such as lipids, amino acids, iron, and glycogen. Female fish produce vitellogenins in the liver.
Identifier: ZFA:0000123
Parent terms: is a anatomical entity; is a solid compound organ; part of liver and biliary system; part of digestive system
Child terms with annotated genes: hepatic vein (1); hepatic portal vein (1); hepatic sinusoid (6); bile canaliculus (11); bile ductule (12); intrahepatic bile duct (40); left liver lobe (1); hepatocyte (69)

Genes whose perturbation gives this phenotype, continued:
- scarb2a: (hypoplastic) scarb2a<hi1463Tg/hi1463Tg> ZDB-PUB-040708-1; (quality) scarb2a<hi2715Tg> ZDB-PUB-060503-2
- noc3l: (hypoplastic) noc3l<hi1019Tg/hi1019Tg> ZDB-PUB-040708-1; (quality) noc3l<hi3783Tg> ZDB-PUB-060503-2; (quality) noc3l<hi1019Tg> ZDB-PUB-060503-2
- gfer: (decreased size) WT + MO1-gfer ZDB-PUB-120202-15; (decreased size) gz15Tg + MO1-gfer ZDB-PUB-120202-15
- rpl6: (hypoplastic) rpl6<hi3655bTg/hi3655bTg> ZDB-PUB-040708-1
- cdipt: (fatty) cdipt<hi559Tg/hi559Tg> ZDB-PUB-110517-2; (quality) cdipt<hi559Tg> ZDB-PUB-060503-2; (spheroid) WT + MO5-cdipt ZDB-PUB-110517-2; 8 more
- rb1: (increased size) rb1<zk3/zk3> ZDB-PUB-170915-11
- slc16a6a: (fatty) slc16a6a<s951/s951>; gz2Tg; gz4Tg; m1018Tg (WIK) ZDB-PUB-120207-6
- polr3f: (hypoplastic) polr3f<hi1942Tg/hi1942Tg> ZDB-PUB-040708-1; (quality) polr3f<hi1942Tg> ZDB-PUB-060503-2; (quality) polr3f<hi3290bTg> ZDB-PUB-060503-2
- cpt1b: (fatty acid beta-oxidation decreased occurrence) cpt1b<ecn2/ecn2> ZDB-PUB-190108-8; (increased amount) cpt1b<ecn2/ecn2> ZDB-PUB-200729-8; (fatty) cpt1b<ecn2/ecn2> ZDB-PUB-200729-8; 4 more
- ddx54: (hypoplastic) ddx54<hi1447Tg/hi1447Tg> ZDB-PUB-040708-1
- snapc2: (decreased size) gz15Tg + MO1-snapc2 ZDB-PUB-120111-24; (decreased size) s854Tg + MO2-snapc2 ZDB-PUB-120111-24; (decreased size) s854Tg + MO1-snapc2 ZDB-PUB-120111-24
- unm_m140: (quality) unm_m140<m140> (AB) ZDB-PUB-060503-2
- igf1: (triglyceride increased amount) igf1<zf3739/zf3739> ZDB-PUB-220816-1; (decreased amount) igf1<zf3739/zf3739> ZDB-PUB-220816-1; (decreased amount) igf1<zf3738/zf3738> ZDB-PUB-220816-1; 1 more
- slx4: (hypoplastic) slx4<p317/p317> ZDB-PUB-150508-10
- rnpc3: (decreased size) rnpc3<s846/s846>; s854Tg ZDB-PUB-140429-11; (decreased size) rnpc3<s846/s846>; gz15Tg ZDB-PUB-140429-11
- gfpt1: (lipid droplet increased amount) gfpt1<z110/z110> (AB) ZDB-PUB-161216-3; (fatty) gfpt1<z110/z110> (AB) ZDB-PUB-161216-3; (lipid droplet increased amount) gfpt1<z110/z110> (AB) ZDB-PUB-170607-6; 2 more
- fga: (decreased amount) fga<ug703/ug703> (AB) ZDB-PUB-210712-2; (decreased amount) fga<ug702/ug702> (AB) ZDB-PUB-210712-2; (decreased amount) fga<ug701/ug701> (AB) ZDB-PUB-210712-2
- polg: (decreased size) polg<sa9574/sa9574>; gz15Tg ZDB-PUB-210121-11
- hjv: (decreased size) WT + MO2-hjv ZDB-PUB-110207-19
- nr1d1: (increased amount) nr1d1<sus010/sus010> ZDB-PUB-160514-12; (autophagosome increased amount) nr1d1<sus010/sus010> ZDB-PUB-160514-12
- eif4a1a: (quality) eif4a1a<hi2596Tg> ZDB-PUB-060503-2; (hypoplastic) eif4a1a<hi2596Tg/hi2596Tg> ZDB-PUB-040708-1
- hba: (quality) hba<m194> (AB) ZDB-PUB-060503-2
- nid1a: (absent) nid1a<zju115/zju115> ZDB-PUB-171126-1; (mislocalised) nid1a<zju115/zju115> ZDB-PUB-171126-1
- nudcd2: (spatial pattern) TU + MO1-nudcd2 ZDB-PUB-210905-2
- grik2: (absent) grik2<sou9/sou9> (AB) ZDB-PUB-220827-16
- gnl3l: (hypoplastic) gnl3l<hi1437Tg/hi1437Tg> ZDB-PUB-040708-1; (quality) gnl3l<hi1437Tg> ZDB-PUB-060503-2; (quality) gnl3l<hi3439Tg> ZDB-PUB-060503-2
- unm_muz100: (fatty) unm_muz100<muz100/muz100> (AB) ZDB-PUB-150508-4
- atp5po: (quality) atp5po<hi3619Tg> ZDB-PUB-060503-2; (hypoplastic) atp5po<hi3619Tg/hi3619Tg> ZDB-PUB-040708-1
- taf1b: (hypoplastic) taf1b<hi2639aTg/hi2639aTg> ZDB-PUB-040708-1; (quality) taf1b<hi2639aTg> ZDB-PUB-060503-2
- smarca5 (SNF2 related chromatin remodeling ATPase 5): (hypoplastic) smarca5<hi550Tg/hi550Tg> ZDB-PUB-040708-1; (quality) smarca5<hi550Tg> ZDB-PUB-060503-2
- nfyc: (quality) nfyc<hi2019Tg> ZDB-PUB-060503-2; (hypoplastic) nfyc<hi962Tg/hi962Tg> ZDB-PUB-040708-1; (quality) nfyc<hi962Tg> ZDB-PUB-060503-2
- gpr161b: (mislocalised) WT + MO1-gpr161b ZDB-PUB-080902-26
- nr5a2: (decreased distribution) nr5a2<oz3/+> ZDB-PUB-160731-1; (decreased size) nr5a2<ihb193/ihb193> ZDB-PUB-170624-12; (decreased size) nr5a2<oz3/+> ZDB-PUB-160731-1; 9 more
- trappc11: (increased amount) trappc11<hi1532bTg/hi1532bTg> ZDB-PUB-160226-3; (fatty) trappc11<hi1532bTg> ZDB-PUB-110519-27; (decreased amount) trappc11<hi1532bTg/hi1532bTg> ZDB-PUB-160226-3; 12 more
- shha: (increased size) shha<tbx392/tbx392> ZDB-PUB-030312-8
- sfrp5 (secreted frizzled-related protein 5): (decreased size) WT + MO1-sfrp5 ZDB-PUB-130605-16; (disorganized) s854Tg + MO1-sfrp5 ZDB-PUB-130605-16; (decreased size) s854Tg + MO1-sfrp5 ZDB-PUB-130605-16
- dmrt2b (doublesex and mab-3 related transcription factor 2b): (symmetry) WT + MO1-dmrt2b + MO2-dmrt2b ZDB-PUB-091005-5
- atg12: (increased amount) atg12<ecn3/ecn3> ZDB-PUB-190108-8
- yap1 (Yes1 associated transcriptional regulator): (glycogen decreased amount) yap1<mw48/mw48> ZDB-PUB-181024-2; (decreased size) yap1<mw48/mw48> ZDB-PUB-181024-2; (decreased amount) yap1<mw48/mw48> ZDB-PUB-181024-2; 2 more
- pwp2h: (decreased size) pwp2h<s450/s450>; pwp2h<s927/s927> ZDB-PUB-130308-3; (decreased size) pwp2h<s450/s450>; s854Tg ZDB-PUB-130308-3; (decreased size) pwp2h<s927/s927> ZDB-PUB-130308-3
- unm_muz116: (color) unm_muz116<muz116/muz116> (AB) ZDB-PUB-150508-4
- elovl6: (decreased amount) elovl6<zf3197/zf3197> (AB) ZDB-PUB-200426-4; (increased amount) elovl6<zf3197/zf3197> (AB) ZDB-PUB-200426-4
- cep131: (inverted) WT + MO1-cep131 ZDB-PUB-090310-1
- lsr: (decreased size) s854Tg/s854Tg + MO1-lsr ZDB-PUB-080801-21
- aplnra: (spatial pattern) AB + MO1-aplnra ZDB-PUB-190622-4; (decreased amount) AB + MO1-aplnra ZDB-PUB-190622-4; (morphology) AB + MO1-aplnra ZDB-PUB-190622-4
- prpf3: (hypoplastic) prpf3<hi2791Tg/hi2791Tg> ZDB-PUB-040708-1; (quality) prpf3<hi2791Tg> ZDB-PUB-060503-2
- srebf1: (decreased size) TU + MO1-srebf1 ZDB-PUB-160218-3; (phosphatidylcholine 36:5 decreased amount) srebf1<zf3756/zf3756> (AB) ZDB-PUB-210731-4; (lysophosphatidylcholine increased amount) srebf1<zf3756/zf3756> (AB) ZDB-PUB-210731-4; 12 more
- exosc4: (quality) exosc4<hi340bTg> ZDB-PUB-060503-2; (hypoplastic) exosc4<hi340bTg/hi340bTg> ZDB-PUB-040708-1
- dio2: (decreased amount) dio2<lv1/lv1> ZDB-PUB-160902-11; (increased amount) dio2<lv1/lv1> ZDB-PUB-160902-11; (absent) dio2<lv1/lv1> ZDB-PUB-160902-11; 1 more
- fig4a: (increased size) fig4a<cq35/cq35>; as3Tg (AB) ZDB-PUB-210429-6; (vacuolated) fig4a<cq35/cq35> (AB) ZDB-PUB-210429-6; (vacuolated) fig4a<cq35/cq35>; as3Tg (AB) ZDB-PUB-210429-6; 3 more
- ahctf1 (AT-hook containing transcription factor 1): (decreased size) ahctf1<ti262c/ti262c>; s854Tg ZDB-PUB-090406-2
- nos1: (decreased size) WT + MO1-nos1 ZDB-PUB-140303-23
- stf: (quality) stf<tz259> ZDB-PUB-060503-2
- ncbp2: (hypoplastic) ncbp2<hi1579Tg/hi1579Tg> ZDB-PUB-040708-1
- acvr1l: (aplastic) AB + MO3-acvr1l ZDB-PUB-070122-35
- rarab: (decreased size) WT + MO1-rarab ZDB-PUB-120928-22
- hsd17b4: (decreased size) gz15Tg + MO1-hsd17b4 ZDB-PUB-160812-13
- wnt2bb (wingless-type MMTV integration site family, member 2Bb): (increased variability of size) wnt2bb<s403/s403> ZDB-PUB-120209-10; (decreased size) wnt2bb<s403/s403> ZDB-PUB-120209-10; (decreased size) wnt2bb<s404/s404> ZDB-PUB-110721-9; 24 more
- hinfp: (quality) hinfp<hi286Tg> ZDB-PUB-060503-2; (hypoplastic) hinfp<hi286Tg/hi286Tg> ZDB-PUB-040708-1
- unm_muz114: (increased size) unm_muz114<muz114/muz114> (AB) ZDB-PUB-150508-4
- ctdp1: (hypoplastic) ctdp1<hi998Tg/hi998Tg> ZDB-PUB-040708-1; (quality) ctdp1<hi998Tg> ZDB-PUB-060503-2
- dhx15: (absent) dhx15<idb1/idb1>; la116Tg; zf3396Tg ZDB-PUB-240414-12; (decreased size) dhx15<idb1/idb1>; la116Tg; zf3396Tg ZDB-PUB-240414-12; (decreased distribution) dhx15<idb1/idb1>; la116Tg; zf3396Tg ZDB-PUB-240414-12; 2 more
- gata1a: (increased amount) TL + MO1-gata1a ZDB-PUB-161025-28
- paf1: (quality) paf1<hi3789Tg> ZDB-PUB-060503-2
- spns1: (composition) spns1<hi891Tg/hi891Tg> ZDB-PUB-080826-21
- mpi: (increased amount) mpi<mss14/+> (AB) ZDB-PUB-220323-37; (decreased size) AB + MO1-mpi ZDB-PUB-170624-2; (decreased size) gz15Tg + MO1-mpi ZDB-PUB-120822-17; 4 more
- wdr5: (absent) wdr5<zju131/zju131> (TU) ZDB-PUB-190405-14
- dcaf7: (quality) dcaf7<hi3812Tg> ZDB-PUB-060503-2; (hypoplastic) dcaf7<hi3812Tg/hi3812Tg> ZDB-PUB-060616-39; (hypoplastic) dcaf7<hi3812Tg/hi3812Tg> ZDB-PUB-040708-1
- pctp: (decreased size) WT + MO1-pctp ZDB-PUB-170624-12
- apoc2: (decreased amount) apoc2<sd38/sd38> (AB) ZDB-PUB-170121-2
- upf1: (decreased size) upf1<zju130/zju130> (TU) ZDB-PUB-190405-14
- jak3: (leukocyte infiltrative) jak3<mdu9/mdu9> ZDB-PUB-221028-19; (neoplastic, invasive) jak3<mdu9/mdu9> ZDB-PUB-221028-19
- ghrl: (decreased amount) TU + CRISPR1-ghrl ZDB-PUB-191102-36
- hdac1: (decreased size) gz15Tg + MO1-hdac1 ZDB-PUB-080331-6; (morphology) hdac1<s436/s436>; gz4Tg ZDB-PUB-080825-31; (morphology) hdac1<s436/s436>; s854Tg ZDB-PUB-080825-31; 1 more
- utp4: (decreased size) WT + MO1-utp4 ZDB-PUB-131119-44; (decreased size) WT + MO2-utp4 ZDB-PUB-131119-44
- rps8a (ribosomal protein S8a): (hypoplastic) rps8a<hi1974Tg/hi1974Tg> ZDB-PUB-040708-1
- f2: (decreased amount) f2<mi4008/mi4008> (AB/TL) ZDB-PUB-200307-3
- fbxo3: (increased amount) fbxo3<ihb0703/ihb0703> ZDB-PUB-200830-8; (increased amount) fbxo3<ihb1224/ihb1224> ZDB-PUB-200830-8
- sav1: (increased amount) sav1<mw95/mw95>; mw75Tg ZDB-PUB-200524-5; (cell population proliferation increased occurrence) sav1<mw95/mw95> ZDB-PUB-200524-5
- cdon: (spatial pattern) cdon<cdz1/cdz1> (AB) ZDB-PUB-240906-14; (determination of liver left/right asymmetry process quality) as3Tg + MO1-cdon (AB) ZDB-PUB-240906-14; (determination of liver left/right asymmetry process quality) cdon<cdz1/cdz1> (AB) ZDB-PUB-240906-14; 1 more
- dre-mir-462 (microRNA 462): (decreased amount) AB + MO1-dre-mir-462 ZDB-PUB-200403-150; (decreased size) AB + MO1-dre-mir-462 ZDB-PUB-200403-150
- pbx4: (mislocalised anteriorly) pbx4<b557/b557> ZDB-PUB-070212-42
- abhd11: (quality) abhd11<hi3305Tg> ZDB-PUB-060503-2; (hypoplastic) abhd11<hi3305Tg/hi3305Tg> ZDB-PUB-040708-1
- cdx1b: (decreased size) WT + MO1-cdx1b ZDB-PUB-080226-5
- polr1d: (quality) polr1d<hi2393Tg> ZDB-PUB-060503-2; (hypoplastic) polr1d<hi2393Tg/hi2393Tg> ZDB-PUB-040708-1
- cwc25: (quality) cwc25<hi1858aTg> ZDB-PUB-060503-2; (increased size) cwc25<hi1858aTg> ZDB-PUB-050711-9
- neu1 (neuraminidase 1): (alpha-sialidase activity decreased process quality) neu1<zf3377/zf3377> (RW) ZDB-PUB-200721-3
- nphp3: (mislocalised) WT + MO1-nphp3 ZDB-PUB-100518-7
- si:ch211-114c12.2: (hypoplastic) si:ch211-114c12.2<hi37Tg/hi37Tg> ZDB-PUB-040708-1; (quality) si:ch211-114c12.2<hi2911bTg> ZDB-PUB-060503-2; (quality) si:ch211-114c12.2<hi37Tg> ZDB-PUB-060503-2
- tcp1: (hypoplastic) tcp1<hi491Tg/hi491Tg> ZDB-PUB-040708-1
- unm_muz101: (color) unm_muz101<muz101/muz101> (AB) ZDB-PUB-150508-4; (increased size) unm_muz101<muz101/muz101> (AB) ZDB-PUB-150508-4; (fatty) unm_muz101<muz101/muz101> (AB) ZDB-PUB-150508-4
- mtch2: (decreased distribution) AB + MO2-mtch2 ZDB-PUB-160729-2; (decreased distribution) AB + MO1-mtch2 ZDB-PUB-160729-2
- tip: (quality) tip<th203/th203> ZDB-PUB-060503-2; (increased accumulation nucleate erythrocyte) tip<th203/th203> ZDB-PUB-970210-25; (hemorrhagic) tip<th203/th203> ZDB-PUB-970210-25
- hdac3: (decreased size) gz15Tg + MO1-hdac3 ZDB-PUB-080331-6; (decreased size) WT + MO1-hdac3 ZDB-PUB-080331-6
- cpsf3: (quality) cpsf3<hi2666Tg> ZDB-PUB-060503-2; (hypoplastic) cpsf3<hi2666Tg/hi2666Tg> ZDB-PUB-040708-1
- adss2l: (hypoplastic) adssl<hi1433Tg/hi1433Tg> ZDB-PUB-040708-1
- si:ch211-185a18.2: (absent) si:ch211-185a18.2<i264/+>; si:ch211-185a18.2<i265>; si:ch211-185a18.2<i262/+> ZDB-PUB-111114-3; (mislocalised) si:ch211-185a18.2<i265>; si:ch211-185a18.2<i262/+> ZDB-PUB-111114-3; (bilateral symmetry) si:ch211-185a18.2<i265>; si:ch211-185a18.2<i262/+> ZDB-PUB-111114-3
- ppp1cb: (decreased size) AB + MO1-ppp1cb ZDB-PUB-080915-1; (aplastic) AB + MO1-ppp1cb ZDB-PUB-080915-1
- usp15: (immature) AB + MO1-usp15 ZDB-PUB-100105-30
- klf6a: (decreased size) gz15Tg + MO4-klf6a ZDB-PUB-100504-13; (decreased size) gz15Tg + MO3-klf6a ZDB-PUB-100504-13; (decreased size) WT + MO3-klf6a ZDB-PUB-100504-13
- zc3h6: (increased amount) zc3h6<cq5/cq5> ZDB-PUB-180607-2
- unm_tl205: (morphology) unm_tl205<tl205/tl205> ZDB-PUB-970210-30; (quality) unm_tl205<tl205> ZDB-PUB-060503-2
- rpsa: (quality) rpsa<hi1479Tg> ZDB-PUB-060503-2; (hypoplastic) rpsa<hi1479Tg/hi1479Tg> ZDB-PUB-040708-1
- mcm7 (minichromosome maintenance complex component 7): (quality) mcm7<hi3074Tg> ZDB-PUB-060503-2; (hypoplastic) mcm7<hi1411Tg/hi1411Tg> ZDB-PUB-040708-1
- cygb2: (determination of liver left/right asymmetry decreased process quality) cygb2<pt801a/pt801a> (AB) ZDB-PUB-231215-10
- foxj1b: (right side of whole organism anterior-posterior axis) TU + MO1-foxj1b ZDB-PUB-090319-5; (bilateral) TU + MO1-foxj1b ZDB-PUB-090319-5
- psm7: (composition) psm7<zf123/+> ZDB-PUB-080826-21
- dnah7: (mislocalised) WT + MO1-dnah7 ZDB-PUB-140617-4
- lmo2: (increased size) WIK + CRISPR3-lmo2 ZDB-PUB-220514-8; (absent) WIK + CRISPR3-lmo2 ZDB-PUB-220514-8; (absent) WIK + CRISPR2-lmo2 + CRISPR3-lmo2 + CRISPR4-lmo2 ZDB-PUB-220514-8; 1 more
- ldlra: (fatty) WT + MO1-ldlra ZDB-PUB-140910-2; (increased size) WT + MO1-ldlra ZDB-PUB-140910-2; (decreased amount) ldlra<sd52/sd52> ZDB-PUB-171204-26; 1 more
- elovl5 (ELOVL fatty acid elongase 5): (increased amount) elovl5<zf3427/zf3427> ZDB-PUB-200905-3; (decreased amount) elovl5<zf3427/zf3427> ZDB-PUB-200905-3; (alpha-linolenic acid decreased amount) elovl5<zf3427/zf3427> ZDB-PUB-200905-3; 11 more
- cpsf4: (quality) cpsf4<hi1364bTg> ZDB-PUB-060503-2; (hypoplastic) cpsf4<hi1Tg/hi1Tg> ZDB-PUB-040708-1; (hypoplastic) cpsf4<hi1364bTg/hi1364bTg> ZDB-PUB-040708-1
- ufd1l: (hypoplastic) ufd1l<hi3471Tg/hi3471Tg> ZDB-PUB-040708-1; (quality) ufd1l<hi3471Tg> ZDB-PUB-060503-2
- cnr2: (triglyceride increased amount) cnr2<zf680/zf680> (TU) ZDB-PUB-160218-3; (decreased size) cnr2<zf680/zf680> (TU) ZDB-PUB-160218-3; (decreased distribution) cnr2<zf680/zf680> (TU) ZDB-PUB-160218-3; 11 more
- utp3: (cell cycle arrested) utp3<zju8/zju8> ZDB-PUB-190219-8; (nucleolus increased size) utp3<zju8/zju8> ZDB-PUB-190219-8; (decreased amount) utp3<zju8/zju8> ZDB-PUB-190219-8; 1 more
- rps5: (hypoplastic) rps5<hi577bTg/hi577bTg> ZDB-PUB-040708-1
- igf2bp1: (decreased amount) AB + MO3-igf2bp1 + MO4-igf2bp1 ZDB-PUB-200403-248; (decreased size) AB + MO3-igf2bp1 + MO4-igf2bp1 ZDB-PUB-200403-248; (decreased amount) igf2bp1<zf3361/zf3361> (AB) ZDB-PUB-200403-248; 1 more
- apc: (aplastic) apc<hu745/hu745>; as3Tg ZDB-PUB-080701-3; (aplastic) apc<hu745/hu745> ZDB-PUB-080701-3; (adenoma present) apc<hu745/+> ZDB-PUB-060130-10; 6 more
- tnnt2a (troponin T type 2a (cardiac)): (decreased size) gz15Tg; y1Tg + MO1-tnnt2a ZDB-PUB-080922-7; (decreased size) gz15Tg/gz15Tg + MO1-tnnt2a ZDB-PUB-080922-7
- nckap1l (NCK associated protein 1 like): (decreased amount) nckap1l<lri35/lri35>; um14Tg ZDB-PUB-210320-10
- vps39: (increased size) vps39<t20290/t20290> ZDB-PUB-071219-18; (discolored) vps39<t20290/t20290> ZDB-PUB-071219-18
- becn1: (increased amount) becn1<swu48/swu48> (AB) ZDB-PUB-191212-34; (increased distribution) becn1<swu49/swu49> (AB) ZDB-PUB-191212-34; (increased distribution) becn1<swu48/swu48>; zf235Tg ZDB-PUB-191212-34; 2 more
- furinb: (bile acid and bile salt transport decreased process quality) furinb<s741/s741>; s939Tg/s939Tg ZDB-PUB-220827-35; (coagulation decreased process quality) furinb<s741/s741> ZDB-PUB-220827-35; (increased amount) furinb<s741/s741> ZDB-PUB-220827-35; 11 more
- rnf2: (absent) rnf2<ibl31/ibl31> (TL) ZDB-PUB-190315-4
- pikfyve: (bile canaliculus decreased distribution) pikfyve<cq92/cq92> (AB) ZDB-PUB-210429-6; (regulation of post-lysosomal vacuole size increased process quality) pikfyve<cq92/cq92>; as3Tg (AB) ZDB-PUB-210429-6; (bile canaliculus decreased amount) pikfyve<cq92/cq92> (AB) ZDB-PUB-210429-6; 1 more
- hexb (hexosaminidase subunit beta): (hexosaminidase activity decreased process quality) hexb<re04/re04> ZDB-PUB-190530-9; (oligosaccharide increased amount) hexb<re04/re04> ZDB-PUB-190530-9
- klf4: (hypoplastic) AB + MO1-klf4 + MO2-klf4 ZDB-PUB-110629-13
- stk3: (lacks parts or has fewer parts of type bile canaliculus) stk3<mw96/mw96> ZDB-PUB-200524-5
- cyp2r1: (increased amount) cyp2r1<ihb153/ihb153> ZDB-PUB-170518-1; (folic acid decreased amount) cyp2r1<ihb153/ihb153> ZDB-PUB-240208-1; (decreased amount) cyp2r1<ihb153/ihb153> ZDB-PUB-170518-1; 3 more
- cftr: (mislocalised) cftr<pd1049/pd1049>; gz15Tg ZDB-PUB-130403-23
- cdk5r1a: (intrahepatic bile duct development decreased process quality) cdk5r1a<lri58/lri58>; um14Tg ZDB-PUB-170720-3
- bms1: (decreased size) bms1<sq163/sq163> ZDB-PUB-121010-24; (decreased size) WT + MO1-bms1 ZDB-PUB-121010-24
- atp7b: (decreased size) WT + MO1-atp7b + MO9-tp53 ZDB-PUB-180224-4; (absent) WT + MO1-atp7b ZDB-PUB-180224-4; (fibrotic) atp7b<zf3390/zf3390> (TU) ZDB-PUB-200526-5; 6 more
- atp6ap1b: (quality) atp6ap1b<hi112Tg> ZDB-PUB-060503-2; (hypoplastic) atp6ap1b<hi112Tg/hi112Tg> ZDB-PUB-040708-1
- yod1: (immature) AB + MO1-yod1 ZDB-PUB-100105-30
- mak16: (hypoplastic) mak16<hi1055aTg/hi1055aTg> ZDB-PUB-040708-1
- sdr: (quality) sdr<la590> (AB) ZDB-PUB-060503-2
- npc1: (absent) npc1<hg37/hg37> ZDB-PUB-180824-1; (cholesterol increased amount) npc1<ihb334/ihb334> ZDB-PUB-180614-18; (fatty) npc1<ihb334/ihb334> ZDB-PUB-180614-18; 12 more
- mtor: (decreased size) mtor<xu015Gt/xu015Gt> ZDB-PUB-190115-8; (low brightness) mtor<xu015Gt/xu015Gt> ZDB-PUB-110719-26; (decreased size) WT + MO1-mtor ZDB-PUB-070210-1; 2 more
- dldh: (mitochondrion damaged) dldh<cri3/cri3> (AB) ZDB-PUB-240821-5; (mitochondrion shape) dldh<cri3/cri3> (AB) ZDB-PUB-240821-5; (mitochondrion degenerate) dldh<cri3/cri3> (AB) ZDB-PUB-240821-5; 4 more
- ticrr (TopBP1-interacting, checkpoint, and replication regulator): (hypoplastic) ticrr<hi1573Tg/hi1573Tg> ZDB-PUB-040708-1; (quality) ticrr<hi1573Tg> ZDB-PUB-060503-2; (quality) ticrr<hi3202aTg> ZDB-PUB-060503-2
- leg1.1: (lipid droplet increased amount) leg1.1<zju6/zju6> (AB) ZDB-PUB-250209-10; (fatty) leg1.1<zju6/zju6> (AB) ZDB-PUB-250209-10; (lipid metabolic process disrupted) leg1.1<zju6/zju6> (AB) ZDB-PUB-250209-10; 2 more
- asxl1: (morphology) asxl1<zdf34/zdf34> ZDB-PUB-190509-2; (hypoplastic) asxl1<zdf34/zdf34> ZDB-PUB-190509-2; (fibrotic) asxl1<sm19/sm19> (AB) ZDB-PUB-210124-2; 1 more
- nkap: (quality) nkap<hi2991Tg> ZDB-PUB-060503-2; (hypoplastic) nkap<hi1477Tg/hi1477Tg> ZDB-PUB-040708-1; (quality) nkap<hi1477Tg> ZDB-PUB-060503-2
- pdx1: (decreased amount) pdx1<sa280/sa280>; ml203Tg; ml204Tg ZDB-PUB-241124-12; (decreased amount) pdx1<sa280/sa280>; ml203Tg ZDB-PUB-241124-12
- cstf3: (quality) cstf3<hi2908Tg> ZDB-PUB-060503-2; (hypoplastic) cstf3<hi2908Tg/hi2908Tg> ZDB-PUB-040708-1
- ndufs5: (quality) ndufs5<hi235Tg> ZDB-PUB-060503-2
- id2a: (decreased amount) gz15Tg + MO1-id2a ZDB-PUB-150530-4; (absent) jh1Tg; um14Tg + MO1-id2a ZDB-PUB-150530-4; (cell population proliferation decreased occurrence) s870Tg + MO1-id2a ZDB-PUB-150530-4; 7 more
- furina: (position) furina<hu119/hu119> ZDB-PUB-150217-3
- ildr2b (immunoglobulin like domain containing receptor 2b): (decreased size) s854Tg/s854Tg + MO1-ildr2 ZDB-PUB-080801-21
- mcm3: (hypoplastic) mcm3<hi319Tg/hi319Tg> ZDB-PUB-040708-1
- cxcr4a: (decreased size) WT + MO5-cxcr4a ZDB-PUB-080630-12; (decreased size) WT + MO6-cxcr4a ZDB-PUB-080630-12; (duplicated) s854Tg + MO1-cxcr4a ZDB-PUB-080826-45
- fgf10b: (decreased size) gz15Tg + MO4-fgf10b ZDB-PUB-141019-4; (right side of gut) gz15Tg + MO4-fgf10b ZDB-PUB-141019-4
- snrpc: (hypoplastic) snrpc<hi1371Tg/hi1371Tg> ZDB-PUB-040708-1
- nom1: (decreased size) nom1<zf591/zf591> ZDB-PUB-140627-4
- fgf4: (mislocalised) WT + MO3-fgf4 ZDB-PUB-090616-6; (mislocalised) WT + MO2-fgf4 ZDB-PUB-090616-6
- wdr36: (nucleolus morphology) wdr36<hi3630aTg/hi3630aTg> ZDB-PUB-080515-6; (nucleolus increased size) wdr36<hi3630aTg/hi3630aTg> ZDB-PUB-080515-6; (necrotic) wdr36<hi3630aTg/hi3630aTg> ZDB-PUB-080515-6; 2 more
- ezh2: (absent) ezh2<hu5670/hu5670> ZDB-PUB-160506-10
- dgat2: (lipid droplet increased amount) WT + MO1-dgat2 ZDB-PUB-161228-1; (fatty) WT + MO1-dgat2 ZDB-PUB-161228-1
- invs: (mislocalised) WT + MO2-invs ZDB-PUB-100518-7
- slc25a24l: (hypoplastic) slc25a24l<hi4063bTg/hi4063bTg> ZDB-PUB-040708-1; (quality) slc25a24l<hi4063bTg> ZDB-PUB-060503-2
- mcm3ap: (quality) mcm3ap<hi471Tg> ZDB-PUB-060503-2; (hypoplastic) mcm3ap<hi471Tg/hi471Tg> ZDB-PUB-040708-1
- kars1: (hypoplastic) kars1<hi2586Tg/hi2586Tg> ZDB-PUB-040708-1; (quality) kars1<hi2586Tg> ZDB-PUB-060503-2
- tsc2: (fatty) tsc2<muz111/muz111> (AB) ZDB-PUB-150508-4; (protein serine/threonine kinase activity increased occurrence) tsc2<vu242/vu242> (AB) ZDB-PUB-101027-19; (increased size) tsc2<vu242/vu242> (AB) ZDB-PUB-101027-19; 2 more
- mcu: (decreased amount) mcu<sh214/sh214> (AB) ZDB-PUB-190925-8
- atp6v1h (ATPase H+ transporting V1 subunit H): (hypoplastic) atp6v1h<hi923Tg/hi923Tg> ZDB-PUB-040708-1; (decreased size) atp6v1h<hi923Tg/hi923Tg> ZDB-PUB-080826-21
- stk11: (decreased size) stk11<hu1960/hu1960> ZDB-PUB-110317-20; (increased amount) stk11<hu1968/hu1968> ZDB-PUB-170806-4; (color) stk11<hu1960/hu1960> ZDB-PUB-110317-20; 4 more
- tbpl1: (morphology) trp<tm117d/tm117d> ZDB-PUB-970210-25; (quality) trp<tm117d/tm117d> ZDB-PUB-060503-2; (necrotic) trp<tm117d/tm117d> ZDB-PUB-970210-25
- myo1d: (spatial pattern) myo1d<nce16b/nce16b> ZDB-PUB-240804-1
- ccna2: (quality) ccna2<hi3594aTg> ZDB-PUB-060503-2; (hypoplastic) ccna2<hi2696Tg/hi2696Tg> ZDB-PUB-040708-1; (decreased size) ccna2<hi2696Tg/hi2696Tg> ZDB-PUB-111117-46
- fen1: (quality) fen1<hi4026Tg> ZDB-PUB-060503-2; (hypoplastic) fen1<hi4026Tg/hi4026Tg> ZDB-PUB-040708-1
- rpl36: (hypoplastic) rpl36<hi1807Tg/hi1807Tg> ZDB-PUB-040708-1
- cct3: (hypoplastic) cct3<hi383aTg/hi383aTg> ZDB-PUB-040708-1
- insra: (decreased amount) insra<ihb357/ihb357> ZDB-PUB-180120-11; (glucose-6-phosphatase activity increased occurrence) insra<ihb357/ihb357> ZDB-PUB-180814-17; (decreased amount) insra<ihb357/ihb357> ZDB-PUB-180814-17; 8 more
- pmm2: (increased amount) pmm2<it768/it768> ZDB-PUB-180224-2
- zcchc7: (quality) zcchc7<hi994Tg> ZDB-PUB-060503-2; (hypoplastic) zcchc7<hi994Tg/hi994Tg> ZDB-PUB-040708-1
- taf8 (TAF8 RNA polymerase II, TATA box binding protein (TBP)-associated factor): (quality) taf8<hi4055Tg> ZDB-PUB-060503-2; (hypoplastic) taf8<hi3079Tg/hi3079Tg> ZDB-PUB-040708-1; (quality) taf8<hi3079Tg> ZDB-PUB-060503-2
- uhrf1: (decreased size) uhrf1<hi272Tg> ZDB-PUB-150108-8; (decreased size) uhrf1<hi272Tg>; gz15aTg ZDB-PUB-150108-8; (morphology) uhrf1<hi272Tg>; gz15aTg ZDB-PUB-150108-8; 10 more
